Gene set: Ribosomal protein S1, RNA-binding domain
Species: Homo sapiens
Database: Harmonizome dataset InterPro Predicted Protein Domain Annotations
Link: https://www.ebi.ac.uk/interpro/entry/IPR003029
Set type: protein domain
Association: protein-protein domain associations by sequence similarity to domain signatures
Measurement: association by computational motif search

Genes (9):
EIF2S1, SRBD1, TTC14, ZCCHC17, POLR2G, PNPT1, SUPT6H, PDCD11, DHX8
